# Malignant Tumor Of Parathyroid Gland

Organism: Homo sapiens
Source: Harmonizome dataset DisGeNET Gene-Disease Associations
Set type: disease
Association: gene-disease associations curated from genetic association studies
Measurement: genetic association by data aggregation from genome-wide association and other genetic association studies

Genes (13):
BRCA2, CCND1, CDC73, CDKN2C, EGFR, EIF4EBP3, MEN1, PTH, PTMS, RET, SMUG1, TERT, THRAP3

Link: https://www.disgenet.org/browser/0/1/0/C0153653
